vesicle coat
Homo sapiens, Harmonizome dataset GO Cellular Component Annotations 2023

A membrane coat found on a coated vesicle. (Gene Ontology, GO_0030120)

Link: http://amigo.geneontology.org/amigo/term/GO:0030120
Set type: cellular component
Association: gene-cellular component associations from curated gene annotations
Measurement: association by literature curation

Genes (38):
COPG2 TMED3 COPZ1 CIDEB SAR1B COPB2 SEC23B SEC24D COPB1 COPG1 NECAP1 SEC31A DIPK2A NECAP2 COPA SEC24B PDCD6 CLTA COPZ2 ARCN1 SAR1A SEC24C MYCBPAP SEC31B SEC23A
CCL13 COPE ENTHD1 KLHL12 EPN3 SEC13 PEF1 SEC24A CLINT1 CLTB TMED7 EPN1 EPN2
